Organism: Homo sapiens
Source: Harmonizome dataset GO Molecular Function Annotations 2015
Set type: molecular function

Genes (7):
AGO1, AGO2, AGO3, AGO4, DICER1, TARBP2, XPO5

Gene list: pre-mirna binding
Interacting selectively and non-covalently with a precursor microRNA (pre-miRNA) transcript, a stem-loop-containing precursor of microRNA. (Gene Ontology, GO_0070883)
Link: http://amigo.geneontology.org/amigo/term/GO:0070883
